# CD8 T cell, palatine tonsil.copy

Organism: Homo sapiens
Source: Human Reference Atlas ASCT+B tables
Organ: palatine tonsil.copy

Protein markers (2):
CD3, CD8A

Located in: diffuse lymphoid tissue; tonsil T cell zone
